DLX4 (distal-less homeobox 4)
Homo sapiens, ChEA3 tissue library, liver

Content: genes co-expressed with the factor in samples of this tissue

Co-expressed genes (300):
SH3GL2, FOXL2, HCN2, SLC7A5, HOXC13, EEF1A2, FBXL16, IGFL1P1, HOXC11, CALHM3, TRIP13, TKT, TEX36, BEGAIN, KIAA1549, JPH3, PODXL2, FOXE1, HOXC9, LRFN4, LLNLR-271C9.1, CCT5, PLCD3, SMIM45, GPR156,
CCN5, PKN3, EIF1P4, SBK3, SET, BASP1, LRP8, MYO10, GBX2, SNRNP200, FOXN1, ALPP, FAM81A, RP11-810P12.1, GLP2R, TCOF1, HOXC10, FTSJ1, DMRTA2, YBX1, CAD, KIF26A, MCIDAS, CRTC3, HMX3,
NCAPD2, SLC6A7, MGAT5B, SPMAP2, OLR1, CCDC166, LMO1, FOXM1, PPM1G, NKD2, CIZ1, RABL6, MCM2, NCOR2, SPINK5, WNT10B, ZNF860, CBX2, NUP188, FOXL2NB, RAD21, FOLR1, HOXC5, CDC6, UHRF1,
OR51B4, KCNJ12, CDK16, NUP210, HUWE1, SPINK13, CLPTM1L, AC016717.1, RHOV, CTC-295J13.3, PRPF8, PRSS21, COL6A4P1, RNF182, ICE1, MYO1E, NYAP2, MNX1, LY6K, PIK3C2B, ZMYND19, HR, NSUN2, GRIN2D, FIBCD1,
PRRC2B, DLX3, ARHGAP39, TRABD2A, CEP55, KCNJ18, RPL7P3, CD55, NPM1P9, PASD1, KRT9, SPDL1, CHAF1A, SIX2, HNRNPA1P38, NUP160, MPP2, ISL2, PITX1, HOXC6, AVPR2, RPL8, RPL12, SMC1A, CEP72,
MCM3, ANKRD13B, VIT, OR2Z1, C5orf34, RP11-622C24.1, SLC16A6, NPTX1, KHDRBS1, PSMC3IP, ZIC2, NHS, KRT80, ADCY3, RNF212, L1CAM, PPP1R26, SLC12A3, DHX37, MYBL2, UNG, SIM2, CITED1, NPM1, NONO,
QSOX2, VN1R81P, PTBP1, GART, HPDL, EN2, MFSD12, SCML2P1, KHSRP, RFWD3, EIF3B, CTD-2228K2.2, FBXO41, NOP2, KCNQ2, INCENP, ALPG, HDAC1, LDHB, IRAK1, DBF4B, RP11-546B8.6, AK4P3, CHRM4, GTF2IRD1,
SCARA5, RP11-573D15.1, KIF18B, CDK5R2, WNT6, CCT8, SHISAL1, KREMEN2, GCN1, SSRP1, HNRNPA1P33, TINCR, RAP1GAP2, EFTUD2, SENP3, POLA1, NELFB, TIMELESS, DNAAF5, MN1, AHRR, CDKN2A, INPPL1, DPY19L2P5, NCAPG2,
ANLN, FANCA, TEAD4, NACC1, CCT7, RRP1B, PRDM12, RP11-666O2.4, ADARB1, BSG, MSLNL, ART1, NOLC1, BTBD3, SLC38A1, RAB35, IPO7, HNRNPAB, NPY4R2, LAMA5, PFKM, GEMIN4, STIP1, ENTR1, TSR1,
PTDSS2, DDX23, PLEC, AC024162.2, NKX3-2, PDXK, RP11-216L13.21, IMPDH1, RIBC2, ARF3, KCNQ4, EIF2S3, TMEM250, RP1-258N20.3, GNAL, ELF4, HNRNPK, LHX5, FLYWCH2, PITPNM1, AKR1B1, LPCAT1, RIMS4, TONSL, NPY4R,
AC073415.2, PGAM5, RAN, NEURL1, KLHL35, NDOR1, FOXO6, GOLGA8UP, CCT6A, EXOSC2, CSE1L, TSSK5P, LMNB2, IGF1R, ULK1, RP11-350O14.18, RPL6, MED22, RPL35, PRICKLE3, RP11-373E16.1, TBC1D28, SPIN1, RP11-424C20.2, CHD3,
TBX1, SP9, CHML, DROSHA, RP1-85D24.1, CH507-42P11.2, STXBP1, TEAD1, PRPF19, HOXA13, MYPN, RP11-564D11.3, RPS2, LIMA1, HNRNPA1P16, PFAS, HNRNPM, PABPC1, HORMAD1, SF3A3, UBA1, TWNK, PRMT7, PRRC2A, EEF2
